# ZNF74 (zinc finger protein 74)

Organism: Homo sapiens
Source: ChEA3 tissue library, heart
Content: genes co-expressed with the factor in samples of this tissue

Co-expressed genes (300):
EHMT2, PFAS, LIG1, SMO, SSRP1, TCF3, LLGL2, FANCE, IFT140, FGD1, TGIF2, TRIM28, ZNF48, CPSF1, NFRKB, RTKN, SMARCA4, NLE1, RBM15B, PATZ1, IGF2BP2, INCENP, CCAR2, DEAF1, PRMT1,
DHRS13, NELFA, RCOR2, KIF2C, PRMT6, LMNB2, ITM2C, SOX12, QPRT, LLGL1, MYCN, MIR1915HG, NIPSNAP1, TSPYL3, ZNF775, GPC2, ZNF496, RPS6KA1, NONO, PBX4, SEPTIN9, METTL9, CACHD1, FAM171A2, ELOVL6,
SF3B2, SLC25A13, B4GALNT4, KDM2B, FBXO46, CREB3L4, CAD, CDH3, SAE1, RPL18, GYG2, PLCXD1, LRRC61, DKKL1, TMEFF1, POLDIP3, CCDC120, PHF13, TEDC2, TMEM9, DNMT3A, NINL, KDM1A, PRXL2B, DHX34,
PAFAH1B3, USP22, QARS, CTPS2, RHPN1, JPH3, CDC42BPG, CUL7, KNDC1, CDCA4, FBXL19, HNRNPC, MCM2, ZNRF3, NUP62, AKAP8L, CSTF2, SLC26A6, SSC4D, PAGR1, MTA3, GGT1, KHSRP, CNTROB, DNAAF2,
CAMSAP3, CHCHD6, ARHGAP39, NUDT11, CERS1, NT5C3B, APBA2, DALRD3, SAMD11, PCDHA11, FGFR3, WDR6, PLPPR3, CRABP2, LPAR2, RPL10A, GEMIN4, NUP210, EFNA4, TFAP4, IMPDH2, TRIM24, SMARCB1, MARK4, DBN1,
PDE6B, GPRIN2, FSCN1, RPS18, MCM7, MEX3D, HMGN1, PJA1, BEX1, IRF2BPL, PHRF1, POC1A, MAGEF1, RPS2, PGAM1, GALE, RIMS3, OGDHL, RPL29, SPOUT1, ENO1, PABPN1, FBXO17, RAVER1, KMT5C,
ZBTB12, EIF3L, KHDRBS1, LMNB1, GTF3C1, SLC25A6, WDR86, RNF44, MGAT3, EEF1G, LRFN1, RGS14, ZWINT, KIFC1, ALDH16A1, RNASEH2A, NAT14, ARHGAP45, COL18A1, ZMYM3, EPHB3, VPS37D, TMEM132A, MDK, KATNB1,
GSTP1, MEX3A, PCSK4, NISCH, MACROH2A2, HNRNPLL, HDAC2, NUDT10, CCT4, SCRIB, SETDB1, RAB38, KPNA2, SPSB4, CHTF18, HMGB3, LSM4, APEH, HAUS1, MAGEL2, C16orf96, EFNA2, KIF26A, CHD4, SNRPB,
PIH1D1, NME4, EFTUD2, GSTZ1, SPMIP5, PLEKHH1, CFDP1, MDFI, PDCD11, KCNN1, MAGED2, CYTH2, ZNF581, EEF1A1, SULT4A1, H2AX, BCL2L12, BLMH, TRAF7, SLC25A5, RABL6, EMID1, AKR1A1, SV2A, CNPY3,
PSRC1, KCTD15, RRP1B, ACY1, SAPCD2, ERBB3, SACK1H, PCDHB2, WDR18, UBE2C, IGSF3, PIMREG, FAM171A1, TDP1, PTOV1, HAPLN4, SREBF2, MARCKSL1, NPM3, SNRPA, EEF2, TENM3, RPLP0, TOP3B, RUVBL2,
PGLS, TRAPPC6A, GTPBP3, DHX30, UBA1, KIF7, KIRREL2, DDX54, PNMA8A, SLC26A11, PBX2, MAGED4B, C8orf58, NYAP1, USP11, N4BP3, PAK4, MLST8, KDM5C, EIF4EBP1, LARS2, PIF1, TRAIP, MOV10, SPAG5,
CCDC102A, CCNB1, MVB12A, TTLL4, CDCA8, TRPC4AP, GMNN, PIAS4, ATXN7L3, SACK1D, SPATC1L, ERCC2, ZSWIM5, MKS1, RPS7, TRERF1, RADIL, DDX41, PRR5, RASSF7, CCT2, SNRPD2, ARHGEF4, XKR8, SNRNP200
